Disease: metachromatic leukodystrophy
Species: Danio rerio
Database: Alliance of Genome Resources disease annotations
Description: A sphingolipidosis characterized by the accumulation of sulfatides in cells, especially the myelin producing cells of the nervous system.
Identifier: DOID:10581
Synonyms: ARSA deficiency; arylsulfatase A deficiency; Arylsulfatase A Deficiency Disease; Cerebral sclerosis, Diffuse, Metachromatic Form; cerebroside sulfatase deficiency; Cerebroside Sulphatase Deficiency Disease
Parent terms: is a sphingolipidosis; is a Sulfatidosis; is a Hereditary Central Nervous System Demyelinating Diseases
Child terms with annotated genes: combined saposin deficiency (1)
Evidence codes: IEA electronic annotation

Associated genes (5):
- arsa (arylsulfatase A): implicated via orthology, IEA based on ARSA (Hsa), Arsa (Mmu)
- mala.1 (mal, T cell differentiation protein a, tandem duplicate 1): implicated via orthology, IEA based on MAL (Hsa)
- mala.2 (mal, T cell differentiation protein a, tandem duplicate 2): implicated via orthology, IEA based on MAL (Hsa)
- malb (mal, T cell differentiation protein (MAL blood group) b): implicated via orthology, IEA based on MAL (Hsa)
- psap (prosaposin): implicated via orthology, IEA based on PSAP (Hsa), Psap (Mmu)
